Organism: Mus musculus
Source: miEAA, miRWalk GO mature

microRNAs (10):
mmu-miR-136-5p, mmu-miR-149-5p, mmu-miR-17-5p, mmu-miR-181a-5p, mmu-miR-190a-5p, mmu-miR-19b-3p, mmu-miR-301b-3p, mmu-miR-31-5p, mmu-miR-34b-5p, mmu-miR-425-5p

microRNA set: GO0000159 protein phosphatase type 2a complex
